Gene list: ABCF1
Species: Homo sapiens
Database: Harmonizome dataset Pathway Commons Protein-Protein Interactions
Description: ATP-binding cassette, sub-family F (GCN20), member 1. The protein encoded by this gene is a member of the superfamily of ATP-binding cassette (ABC) transporters. ABC proteins transport various molecules across extra- and intra-cellular membranes. ABC genes are divided into seven distinct subfamilies (ABC1, MDR/TAP, MRP, ALD, OABP, GCN20, White). This protein is a member of the GCN20 subfamily. Unlike other members of the superfamily, this protein lacks the transmembrane domains which are characteristic of most ABC transporters. This protein may be regulated by tumor necrosis factor-alpha and play a role in enhancement of protein synthesis and the inflammation process. [provided by RefSeq, Jul 2008] (NCBI Entrez Gene Database, 23)
Link: http://www.ncbi.nlm.nih.gov/gene/23
Set type: interacting protein
Association: protein-protein associations from low-throughput or high-throughput protein-protein interaction data
Measurement: association by data aggregation

Genes (1359):
TBL1XR1, FASN, INTS12, RAB10, RBM10, DOCK8, KIF21A, RPL10A, USP48, YWHAH, HNRNPD, KARS1, C8orf33, STAG2, UBE2Q1, SRRT, MAP7, ACTC1, HNRNPH1, LDHB, PFN1, PSMD6, GRK5, EBNA1BP2, SHMT2,
CHLSN, PSMA6, TFRC, H2BC7, MYL6, FXR1, DRG1, GEMIN6, LRRC1, DDX18, NELFB, TRMT6, SMN2, TMX1, RFC2, SYNCRIP, DHX29, TUBA1B, CNOT1, PDCD5, ADNP, CSNK2A1, SLC25A3, MARK2, NAA38,
TARDBP, RSU1, PWP2, PELO, PRKCI, SSUH2, SENP3, ELF2, G3BP1, RCC2, RPS18, KHDRBS1, PPP1CA, GANAB, AHNAK, ABT1, TAF5L, CDK3, GPI, ME2, ZNF787, TFPI, NUDT21, CHCHD1, RPL7,
CCT4, CLIC1, PES1, FLNB, NCAPH, SNRPE, PRPF3, AFG2B, USP7, EFTUD2, RPS26, GSTK1, SND1, TXN, PSIP1, KRT10, DHX8, DOCK5, EWSR1, GTPBP4, FIP1L1, AIMP1, TMPO, NME1, AQR,
DNAJC13, COPS6, GAR1, RPL23, XRCC5, NSUN5, CHD3, GUF1, NECAP2, TKT, KDM1A, LRRC59, RBM15, NUP153, MYH10, GRB7, FRYL, SHROOM3, CCT8, PRCC, INPP4B, NAPG, RUVBL1, INTS15, NELFCD,
MRPS34, TUBA3E, VPS51, PBXIP1, YWHAQ, IGF2BP2, MACF1, PPP2CA, TUBB, VPS35, CSTF3, NF1, TUBGCP4, SF3B3, THOC2, UBE2L3, IARS1, EED, KHSRP, NACA, SEC22B, BLM, PCBP2, KRT19, HDGF,
AKR1C1, NR2F6, PSMB3, ENAH, SMARCA5, POLR1C, MED12, TANC2, RPS13, ENO1, EPS15, PSMB5, UBAP2L, CPSF6, TOX4, ILK, NCAPG, CDC16, DHX16, PIK3R4, RAB5C, GTF3C2, RAC1, MORF4L2, RPS6,
RPL17, DNAJB1, TNFAIP2, POLR3A, COPE, DDX41, DPF2, BMS1, STON2, ZC3H4, HNRNPAB, ACAA1, CDK9, PURA, ARFGEF2, PRDX2, HSP90B1, SNU13, SEC23A, SNAP23, EXOC5, HNRNPLL, SNRPD1, PSPC1, SEPTIN2,
MTDH, ITGB3BP, TUBA1C, NFIC, GATAD2B, FANCI, EIF3K, HNRNPA1, PSMB2, FARP1, SLC25A1, KIDINS220, ROCK2, TRMT61A, AP1B1, TRMT2A, RPS28, ACTB, CHD7, ARGLU1, BRD4, PLOD1, TRIM25, RPL35, CLASP1,
EIF3B, PSMD13, BAZ1A, KRT1, ACOT9, MLKL, PNN, TRIM28, VPS33A, BCL7C, PA2G4, CORO1B, CNDP2, PYGB, LSM12, PEG10, LUC7L2, EIF4H, EIF6, PARP4, PARVB, ATP6V1B2, ELP1, TFB2M, CCT2,
YES1, RPS12, MYO15B, IK, MRPS12, STX4, DCTN2, KPNA1, COPG2, TRIP13, FHOD1, HSPA9, SYMPK, MAPRE1, KPNA2, HSPG2, DDX55, CAD, EML4, DSP, UBE2M, PHGDH, DDX50, UPF2, PRKDC,
RRP12, TUBGCP3, HEXIM1, PHB1, LMO7, ZYX, BCLAF1, FANCD2, CPSF1, H1-5, MED16, DIAPH3, EIF3D, RPL5, SRSF11, CLTCL1, TK1, SNRNP70, PSMA5, FYTTD1, NCAPD2, NIBAN2, RPL13, GTF3C3, POLR3C,
GEMIN5, HSPA5, PKP3, IGF2BP1, KRT31, NUF2, KPNB1, NME2, SPTAN1, UCHL5, PPFIA1, ANXA2, SRP14, MORF4L1, SNRNP200, CLPB, MOGS, EZR, BRD7, THUMPD1, MAGEE2, FKBP3, PPP1R10, DNAH1, PRKCB,
FDFT1, RAD50, TAF9, GSN, EXOSC4, KRT8, EEF1A1, MVP, WDR1, HSPA1B, TLN1, WDR33, POLR2C, PUS7, TUBG1, DHRS2, CLIC5, PUM2, CDC5L, DAGLB, LMNA, PCNA, VPS26A, SRSF6, HMGB3,
RPS4X, RPS16, ASPH, HNRNPF, FERMT1, PRKAR2A, DHX30, P4HB, RBM7, SRP72, TTK, RPL19, AFDN, ZW10, PPID, SEH1L, VAPA, METTL1, SNX2, ARFIP1, TPR, RPS23, HDHD5, NRF1, VPS28,
UPF1, TAF15, PGAM5, RPS29, TAOK1, VCP, IGF2R, RANGAP1, ITGB1, EIF2S3, EIF4G2, DDX39A, GLRX3, FLOT1, ARPC3, RCOR1, EIF3F, PSMD12, DDX6, FN1, ARL2, CTSD, NAA15, RPL18, PGM2,
PAK4, AKAP8, CPSF4, LGALS1, LSM2, SQSTM1, RPS19, VRK1, POLR2E, LCP1, INTS8, RSL1D1, PSTPIP2, PSMB1, RBMX, WAPL, LSM1, TRAP1, PARP1, SSRP1, TWF1, CWC15, TUBB2A, YWHAZ, OLA1,
TTLL12, MTA2, ZNF326, DAZAP1, ACACA, HTATSF1, TOP1, MCM3, CORO1C, PCK2, SRSF2, PDCD10, GNAS, XRCC6, USP10, POP4, CDC20, RBM45, PAICS, ATP2A2, CAP1, ANLN, FLNA, TSR1, TUFM,
EIF3C, PRXL2A, GTPBP10, FLOT2, HSDL2, H1-4, GRWD1, SUMO1, HSPE1, FEN1, LRBA, DTD1, BUB3, EIF4G3, RPL4, PRKAG1, COPS3, CCT7, DIS3, RAD18, RPS9, UBL4A, YWHAG, RNF32-DT, RTCB,
H3C2, BROX, PRPF31, FUS, HMGA1, KYNU, UBE2S, THRAP3, RBM4, CSE1L, EIF3H, MRTO4, DARS1, SRSF4, EIF3L, UNC45A, MRPS28, NOP58, SET, RUVBL2, PRDX6, XPO5, HSPD1, POLR2B, SRPRA,
GOT1, UBE2N, SARS1, KANK2, PLK1, MAGED2, SNUPN, FERMT3, STAG1, CS, SSB, CCDC124, AURKA, SUPV3L1, RAB7A, IMPDH2, SFI1, ELAVL1, POLE, DHX9, IPO7, INTS14, RAN, ATP5F1A, GMPS,
DCPH1, PLRG1, EIF4B, ST13, USP24, EIF5B, H1-3, MTREX, TJP2, SCAF8, UBN1, DOCK2, SMC1A, LSM6, DBR1, MAP4, U2AF1, COMT, CLTB, LARP1, YBX1, LUC7L, PRPS2, NR2C2, DDX47,
TLN2, UBA5, RPL3, ACTR3, TUBB1, STAT3, RPA2, APOBEC3C, CHERP, GSPT1, BUB1B, RNF2, TAF12, ETF1, EEFSEC, SRP9, H2AZ2, RANBP2, FKBP1A, H2BC5, CUL2, SMARCB1, FBL, SPATS2L, OXSR1,
CNN2, NELFA, MYBBP1A, CTTN, UGDH, GART, PSMC4, RFC3, ORC2, PRMT1, GCN1, STRAP, DHX38, LDLRAP1, PKN2, PRP4K, MPP2, RACGAP1, CPNE1, PECR, NPM1, STOM, SF1, HNRNPK, MAP4K4,
KNL1, GSTO1, NUP107, RIOK1, PWP1, MYL12B, RIF1, H4C6, CSDE1, TARS1, ANXA1, EPN1, HEXIM2, ABAT, SEC31B, AFG2A, YTHDC2, MLH1, HELLS, TPM1, DYNC1LI2, PTGES3, MRPS6, RPL38, ACTL6A,
IMP3, TUBA1A, GNAI3, APP, RPL6, COPB2, DNAJC9, SCYL2, DDX1, AP2A2, DDB1, QARS, WDR36, RPL14, MAP2K3, DLD, STAB1, HSP90AA1, DNM2, ATRX, API5, BAG6, OTUB1, ECPAS, SUB1,
TARS2, TUBA3C, MTHFD1, GARS1, SEC24C, RPL34, CCT3, RPL27A, BMP2K, NSDHL, PFKP, THOC1, SNRPD2, THAP1, SF3A1, MMS19, ALDOC, SLC25A5, RBM12, RBM39, HNRNPC, CTNND1, CSNK2B, PFKL, HNRNPA2B1,
MDN1, PINX1, IPO4, ARID1A, PDIA6, IGF2BP3, ABCF3, NAPA, NHERF1, SYNE1, ACAD9, NCOR1, EPS8L2, XPO1, RPL22, RPL35A, MCM2, RPS24, RPL21, ZC3HC1, EEF1G, PSMA2, DNAJA1, DIMT1, SF3A3,
PPP2R2D, FIS1, CUL3, VCL, RBBP5, KIF4A, PCNT, DOCK1, ANAPC2, RPL13A, NOP9, ARRB1, WIZ, RPS3, MSH2, SRSF7, TIMM44, PSMC3, BTAF1, AP3B1, MRPL13, ATP5F1C, PUM1, HIC2, RPS2,
HNRNPR, EPRS1, TTC9C, TSG101, DNM1L, APEX1, GEMIN4, INTS10, PSMD2, PGD, ACTBL2, NPEPPS, POLRMT, RAE1, NBN, MAD1L1, VPS45, GTF2B, VPS33B, ACIN1, KIF2C, CAND1, BID, RBBP7, H2BC11,
CDC27, IDH2, FMNL1, DDX54, SEC61B, SMARCC1, MYH9, RBM42, EHMT1, ACOT13, SRPK1, SRP19, TNPO1, ANAPC1, ARF5, TRMT112, LARS1, SERBP1, H2BC12, RNF17, PRKAB1, HUWE1, RPS10, WDR18, DDX19B,
HDAC2, ALYREF, PARVA, RBM3, EXOSC6, ANXA7, AP2M1, STK24, PCBP1, HBS1L, HIRA, EXOC1, RAP2B, AP2A1, GPKOW, BUB1, TGM2, RPL23A, YWHAB, NXF1, RFC5, SMURF2, INTS3, DDX21, PABPC1,
CAPG, SRI, SMARCAD1, HDLBP, HIP1R, APBB1IP, PDIA3, MARCKS, CNP, EIF3I, PTBP2, YWHAE, GNB3, ARPC4, PAXIP1, CBX3, NUP37, GOLGB1, RFC4, SLIRP, KRT18, SRRM1, CNOT10, SNRPB2, POLR3D,
HMGB2, RNF130, EIF2S1, CARD10, ATR, PRPF8, ORC3, BYSL, RPL28, RARS1, LSM7, ZC3HAV1, LDHA, FARSB, NIPBL, SMARCE1, TRIM21, PUF60, CPNE3, NHP2, TRUB1, ERCC6L, RXRB, INTS13, LRPPRC,
TCP1, MARS1, ARF4, PRPF4, ACO2, RNMT, SGPL1, USO1, SEPTIN7, RBBP4, ATP5F1B, CCT5, COPA, IQGAP1, BRD8, SSR1, SF3B1, CLIC2, NARS1, ZNFX1, RAVER1, RRP1B, ETV6, POP1, POLR3E,
ZNF638, DUS3L, RPL31, SRSF9, IDI1, PLEC, SF3B5, ANP32A, ITGAV, PAFAH1B2, HNRNPU, H1-10, POGZ, MRPS23, RPS4Y1, EIF4E, VPS36, SRP68, PPP2R1B, PEG3, PSMA7, SPEN, LUC7L3, IPO9, CFL1,
CNOT12, RING1, PABPN1, H3-3A, SMARCA2, SCAF4, DDX19A, CCNB1, NUDC, NIF3L1, TRIP12, HNRNPDL, SMARCD1, RPP38, TUBB4B, PSMD8, EXOC3, TUBGCP2, TSLIG3A, CLTC, PDLIM5, SIPA1, HSPA8, MPHOSPH10, RPL36,
TFAM, EMG1, ANP32B, CHD1L, ESYT2, NSUN2, HNRNPA3, LRRC40, GDI2, SF3B2, USP15, ALDH1B1, MCM6, TUBB3, DDX17, PSMD7, STAU1, SF3B4, RPS6KA4, HLTF, SRSF3, ASCC3, PTBP3, UMPS, RPLP0,
CAPZA1, TUBA4A, GLUD1, XRN2, DEPDC7, IPO5, SETX, DIDO1, DDX42, TMEM214, TAGLN2, PFKM, CLP1, SMC3, PAK1, MED14, DYNC1LI1, ACLY, MAP2K4, PDHB, MDH2, OPA1, GTF2E1, PRPF6, SNRNP40,
NARS2, LONP1, NCBP1, GNA14, FAF1, POLD1, NOLC1, KANSL1, MED12L, ERLIN2, ARF6, GTF3C4, SCRIB, HNRNPA0, LSM14A, RPS7, PDIA4, CUL1, CHEK1, WDR5, LAS1L, LYAR, NOP56, RTCA, TUBB6,
RPL8, RPL26, FAU, HARS1, NUCLEOLIN, SNAPC4, BABAM1, SRSF5, CDK1, RPN1, EIF5, TSLIG3B, EIF4A2, STIP1, NUP205, COPG1, PRPF19, SIRT7, CHD4, SMAP2, ACTN4, EPB41L3, HSPB1, PRDX3, EXOC2,
CAPZB, CSK, SEC23B, CACYBP, TIAL1, CWF19L1, EHD4, SHOC2, MTA3, LENG9, RPS6KB2, LASP1, ACTR2, BZW2, DHX15, RACK1, EIF2B2, NOC4L, USP39, INTS1, G3BP2, TPM3, RNH1, PSMG1, ACTR1A,
COPS5, ESF1, VIM, SMC4, RPS17, AIMP2, MELK, EPPK1, ARCN1, ETFA, SART1, XPO6, HNF4A, YEATS4, MRM1, GATAD2A, EIF4G1, KIF27, ARAP1, U2SURP, UHRF1, POLR2A, DDX46, AURKB, ATAD3A,
SNRPA, VARS2, EXOSC10, RPS25, RCC1, HADHA, PIP4K2A, YBX3, CDC23, RPA1, EXOC7, HSPH1, MYL4, EPB41, H2AC1, SNRPC, GTPBP1, RALY, LIMS1, CNOT3, FASTKD2, EIF4A3, EXOSC3, DYNC1I2, NCOR2,
VASP, ACTN1, INTS6, KIF2A, RAD21, DIAPH1, LRWD1, SRRM2, DDX3X, RAP1B, PRMT5, RPS8, HSP90AB1, PSMC5, KRT5, NMT1, CKAP5, DTYMK, RPL7A, EIF3A, SFPQ, NACC1, KIFBP, SMARCC2, HYOU1,
CCAR1, PSMC6, CCNT1, MCM5, BZW1, PPM1D, SSBP1, BAG2, RPS11, RTRAF, KTI12, HKDC1, CDKN2AIP, NDUFA5, CCT6A, GALE, TMOD3, PDAP1, PSMD1, PKM, SPTBN1, SRP54, SNRPD3, PSMC2, NR2F2,
RBM14, METTL13, MSH6, CLINT1, YTHDF2, NRG1, MED4, RPLP2, SUMO2, GPS2, CLNS1A, BRD2, SMC2, SNRPB, TMED10, PICALM, PBRM1, EMD, NFKB2, U2AF2, PLCB3, ANAPC7, SIN3A, PUS1, EHHADH,
GTF3C5, PTBP1, SUPT5H, NDUFA9, EIF2S2, ARHGEF2, POLDIP3, CIRBP, MSN, SNW1, NUP155, HSPA12A, YY1, NOP2, HS2ST1, CPSF3, TIA1, ARHGEF1, UBC, RPS15A, EXOC4, RFC1, ILF3, AARS1, AP2B1,
HDAC1, ITGA4, TSN, TNPO2, FUBP1, FERMT2, ITGA5, CDK5, CHD8, IDH1, NUP93, COPB1, PGK1, RPL12, PKLR, FSCN1, EIF2D, TPI1, TPX2, HARS2, YLPM1, HNRNPM, DMAP1, RPL24, DKC1,
EIF2B3, HSPA6, ILF2, RPS14, EIF2B4, NONO, SMU1, ZBTB7C, LRRC47, ATM, MAP2, RAP2C, ADD3, EEF2, HADHB, ERCC1, PSMD11, RPS15, NDUFA2, SMCHD1, CPSF2, GTF2I, DDX39B, H2BC12L, EIF4A1,
ASF1A, DDX5, PRDX1, GSDME, NDUFS3, RPL29, SAR1A, NUP210, ECT2, RPL32, KMT2D, MAP2K2, KIF11, PSMD3, SEPTIN9, DDX23, GTF3C1, PSMC1, CTNNA1, KRT77, MRE11, EIF3E, HEBP2, PPP2R1A, KRT2,
NDC80, CELF2, RPL15, EEF1A2, HNRNPL, LSM3, DPY30, ATIC, RAB11B, ARF1, TRRAP, H1-2, DCTN1, G6PD, ESYT1, SF3A2, DYNC1H1, MAP2K7, SLC3A2, GAPDH, MATR3, PDCD6IP, SRSF1, CDC73, EXOSC2,
PCF11, NUMA1, GULP1, ZC3H15, PELP1, RFX5, SUPT16H, CPSF7, TRMT1L, CAPRIN1, CDK2, PI4KA, EEF1B2, JUP, QKI, MBD3, RPP30, HMGB1, ITPK1, POP5, SUGT1, PDLIM7, MICU1, NAT10, SNX12,
RBM17, BRIX1, BCAS2, WRNIP1, EDC4, SNRPA1, EIF3G, NDUFV2, MPP1, TJP1, AP3D1, EEF1E1, RAB35, HAUS7, ARHGAP1, ASNS, ALDOA, PRPF40A, C1QBP, ANXA11, PSMG2, GNL3, RAB1A, DAB2, SREK1,
SHC1, RPS3A, CDK12, HNRNPH2, EHD1, NSF, ERAL1, RFX1, STXBP3
